# pollen sperm cell differentiation (GO:0048235)

Organism: Arabidopsis thaliana
Source: miEAA, GO Annotations indirect mature

microRNAs (1):
- ath-miR159a
